Organism: Homo sapiens
Source: Gene Ontology annotations
Aspect: biological process
Evidence codes: IBA biological aspect of ancestor; IDA direct assay; IEA electronic annotation; IMP mutant phenotype; ISS sequence or structural similarity; NAS non-traceable author statement; TAS traceable author statement

Genes annotated directly (18):
- COG1 (component of oligomeric golgi complex 1): involved in, NAS PMID:11980916; IEA
- COG2 (component of oligomeric golgi complex 2): involved in, IMP PMID:7962052; IBA
- COG3 (component of oligomeric golgi complex 3): involved in, IDA PMID:11929878
- COG5 (component of oligomeric golgi complex 5): involved in, NAS PMID:9792665; IEA; IBA
- COG6 (component of oligomeric golgi complex 6): involved in, IEA
- COPB1 (coat protein complex I subunit beta 1): involved in, ISS; IBA; IEA
- COPB2 (coat protein complex I subunit beta 2): involved in, IDA PMID:8335000
- COPE (coat protein complex I subunit epsilon): involved in, ISS
- COPG2 (coat protein complex I subunit gamma 2): involved in, IDA PMID:11056392
- COPZ1 (coat protein complex I subunit zeta 1): involved in, IDA PMID:11056392; ISS; IBA
- CUX1 (cut like homeobox 1): involved in, IEA
- GABARAPL2 (GABA type A receptor associated protein like 2): involved in, ISS PMID:10747018
- GOSR1 (golgi SNAP receptor complex member 1): involved in, TAS PMID:8636227
- GOSR2 (golgi SNAP receptor complex member 2): involved in, IDA PMID:9349823; IBA
- NAPA (NSF attachment protein alpha): involved in, TAS PMID:8455721
- NAPG (NSF attachment protein gamma): involved in, TAS PMID:8455721
- RAB33B (RAB33B, member RAS oncogene family): involved in, IMP PMID:20163571
- TRAPPC10 (trafficking protein particle complex subunit 10): involved in, IMP PMID:35298461; IBA

Genes annotated directly: involved in, IBA (13):
NSF, RAB6D, COPZ2, RAB6A, TRAPPC3, RAB41, VTI1B, TRAPPC9, RAB6B, VTI1A, RAB6C, YKT6, TRAPPC3L

Further genes annotated to more specific terms (6):
COG4, COG7, COG8, DOP1A, DOP1B, GOLGA5

GO term: intra-Golgi vesicle-mediated transport
The directed movement of substances within the Golgi, mediated by small transport vesicles. These either fuse with the cis-Golgi or with each other to form the membrane stacks known as the cis-Golgi reticulum (network).
Identifier: GO:0006891
Synonyms: intra-Golgi transport
Parent terms: is a Golgi vesicle transport
Child terms with annotated genes: retrograde transport, vesicle recycling within Golgi (11); inter-Golgi cisterna vesicle-mediated transport (2)
